GO term: carotene catabolic process
Species: Macaca mulatta
Database: Gene Ontology annotations
Description: The chemical reactions and pathways resulting in the breakdown of carotenes, hydrocarbon carotenoids.
Identifier: GO:0016121
Synonyms: carotene breakdown; carotene catabolism; carotene degradation
Parent terms: is a carotene metabolic process; is a terpene catabolic process
Aspect: biological process
Evidence codes: IBA biological aspect of ancestor; IEA electronic annotation

Genes annotated directly (2):
- BCO1 (beta-carotene oxygenase 1): involved in, IBA; IEA
- BCO2 (beta-carotene oxygenase 2): involved in, IBA; IEA
